GO term: adipokinetic hormone receptor activity
Species: Mus musculus
Database: Gene Ontology annotations
Description: Combining with an adipokinetic hormone to initiate a change in cell activity. Adipokinetic hormones (AKHs) are protein or peptide hormones that are important for sugar and fat homeostasis in metazoa. In insects, they mobilize sugar and lipids from the insect fat body during energy-requiring activities such as flight and locomotion. They also contribute to hemolymph sugar homeostasis.
Identifier: GO:0097003
Synonyms: AKH receptor activity
Parent terms: is a protein-hormone receptor activity
Aspect: molecular function
Evidence codes: IEA electronic annotation; ISO sequence orthology; ISS sequence or structural similarity

Genes annotated directly: enables, ISS; IEA; ISO (4):
Adipor1 Adipor2 Cmklr1 Cmklr2
